Phenotype: Dumbbell-shaped humerus
Species: Homo sapiens
Database: Human Phenotype Ontology gene annotations
Description: The humerus is shortened and displays flaring (widening) of the metaphyses.
Identifier: HP:0005009
Synonyms: Dumbbell-shaped long bone in upper arm
Parent terms: is a Dumbbell-shaped long bone

Genes with this phenotype in their diseases (1):
- CCN2 (cellular communication network factor 2): kyphomelic dysplasia (OMIM:211350)
